GO term: AP-type membrane coat adaptor complex
Species: Mus musculus
Database: Gene Ontology annotations
Description: Any of several heterotetrameric complexes that link clathrin (or another coat-forming molecule, as hypothesized for AP-3 and AP-4) to a membrane surface; they are found on coated pits and coated vesicles, and mediate sorting of cargo proteins into vesicles. Each AP complex contains two large (a beta and one of either an alpha, gamma, delta, or epsilon) subunits (110-130 kDa), a medium (mu) subunit (approximately 50 kDa), and a small (sigma) subunit (15-20 kDa).
Identifier: GO:0030119
Parent terms: is a membrane protein complex; part of membrane coat
Child terms with annotated genes: AP-3 adaptor complex (14); AP-4 adaptor complex (5); clathrin adaptor complex (30); AP-5 adaptor complex (4)
Aspect: cellular component
Evidence codes: IBA biological aspect of ancestor; IEA electronic annotation; ISO sequence orthology; ISS sequence or structural similarity

Genes annotated directly (3):
- Ap5b1 (adaptor-related protein complex 5, beta 1 subunit): part of, ISS; IBA; IEA; ISO
- Ap5m1 (adaptor-related protein complex 5, mu 1 subunit): part of, ISS; IBA; ISO
- Ap5s1 (adaptor-related protein 5 complex, sigma 1 subunit): part of, IEA; ISS; IBA; ISO

Further genes annotated to more specific terms (44):
- Aftph (aftiphilin)
- Ap1b1 (adaptor protein complex AP-1, beta 1 subunit)
- Ap1g1 (adaptor protein complex AP-1, gamma 1 subunit)
- Ap1g2 (adaptor protein complex AP-1, gamma 2 subunit)
- Ap1m1 (adaptor-related protein complex AP-1, mu subunit 1)
- Ap1m2 (adaptor protein complex AP-1, mu 2 subunit)
- Ap1s1 (adaptor protein complex AP-1, sigma 1)
- Ap1s2 (adaptor-related protein complex 1, sigma 2 subunit)
- Ap1s3 (adaptor-related protein complex AP-1, sigma 3)
- Ap2a1 (adaptor-related protein complex 2, alpha 1 subunit)
- Ap2a2 (adaptor-related protein complex 2, alpha 2 subunit)
- Ap2b1 (adaptor-related protein complex 2, beta 1 subunit)
- Ap2m1 (adaptor-related protein complex 2, mu 1 subunit)
- Ap2s1 (adaptor-related protein complex 2, sigma 1 subunit)
- Ap3b1 (adaptor-related protein complex 3, beta 1 subunit)
- Ap3b2 (adaptor-related protein complex 3, beta 2 subunit)
- Ap3d1 (adaptor-related protein complex 3, delta 1 subunit)
- Ap3m1 (adaptor-related protein complex 3, mu 1 subunit)
- Ap3m2 (adaptor-related protein complex 3, mu 2 subunit)
- Ap3s1 (adaptor-related protein complex 3, sigma 1 subunit)
- Ap3s2 (adaptor-related protein complex 3, sigma 2 subunit)
- Ap4b1 (adaptor-related protein complex AP-4, beta 1)
- Ap4e1 (adaptor-related protein complex AP-4, epsilon 1)
- Ap4m1 (adaptor-related protein complex AP-4, mu 1)
- Ap4s1 (adaptor-related protein complex AP-4, sigma 1)
- Ap5z1 (adaptor-related protein complex 5, zeta 1 subunit)
- Btbd8 (BTB domain containing 8)
- Clba1 (clathrin binding box of aftiphilin containing 1)
- Eps15 (EGFR pathway substrate 15)
- Lrrn3 (leucine rich repeat protein 3, neuronal)
- Oca2 (oculocutaneous albinism II)
- Sgip1 (SH3-domain GRB2-like (endophilin) interacting protein 1)
- Slc18a3 (solute carrier family 18 (vesicular monoamine), member 3)
- Snap91 (synaptosomal-associated protein 91)
- Ston1 (stonin 1)
- Ston2 (stonin 2)
- Tbc1d5 (TBC1 domain family, member 5)
- Tepsin (TEPSIN, adaptor related protein complex 4 accessory protein)
- Vps11 (VPS11, CORVET/HOPS core subunit)
- Vps16 (VSP16 CORVET/HOPS core subunit)
- Vps18 (VPS18 CORVET/HOPS core subunit)
- Vps33a (VPS33A CORVET/HOPS core subunit)
- Vps39 (VPS39 HOPS complex subunit)
- Vps41 (VPS41 HOPS complex subunit)
